Meretoja syndrome
Homo sapiens, Enrichr library Rare Diseases AutoRIF ARCHS4 Predictions

Set type: genes associated with a disease
Resource: https://amp.pharm.mssm.edu/geneshot/

Genes (200):
A2M, ABCC1, ABL1, ACADVL, ACIN1, ACTN1, ACTN4, ADAM9, AGPAT3, AKT1, ALDH4A1, ANAPC2, ANKRD52, ANO6, AP1B1, AP3D1, APH1A, APLP2, APOC1, ARFGAP1, ARHGEF10L, ARHGEF11, ATRN, ATXN7L3, BAG6,
BLTP2, BOK, C2, C3, C4A, CALR, CAPNS1, CD151, CD81, CDC42BPB, CENPB, CERS2, CHMP4B, CHPF2, CIC, CLCN7, CLPTM1, CLUH, CNOT12, COL18A1, CTSB, CTSD, CTSZ, CYFIP1, CYP27A1,
DLST, DNAJC5, DNM2, EIF4G1, ENG, EPHX1, ERF, F2, FAM168B, FAM20C, FGB, FGG, FLII, FLNA, GAA, GAK, GALNT2, GANAB, GCN1, GLUD1, GNB1, GNS, GPR107, GRAMD4, GRINA,
GRN, H6PD, HDLBP, HEXB, HPX, HTT, IGF2R, IL13RA1, INF2, INPPL1, INTS1, ISY1-RAB43, ITGB5, KDM5C, KHNYN, KIF1C, LAMB2, LAMC1, LAMP1, LASP1, LMNA, LRP1, LRP5, LRRC59, MAN1B1,
MAN2B1, MAPKAPK2, MERTK, MGAT1, MGAT4B, MINK1, MMP14, MOGS, MPRIP, MYH9, MYO1C, MYO9B, NACC1, NAGLU, NCOR2, NDST1, NFE2L1, NIBAN2, NOMO1, NOMO2, NOP9, NUCB1, OGFR, OS9, P4HB,
PACSIN2, PC, PDXK, PHRF1, PI4K2A, PICALM, PIEZO1, PKM, PLEKHM2, PLOD1, PLXNB2, PLXND1, PNPLA6, POR, PPP1R12C, PPP6R2, PRKCSH, PRRC2A, PSAP, PVR, PXDC1, RAB35, RAB5C, RAD23B, RAPGEF1,
RRBP1, RUSF1, RXRA, SBF1, SCAF1, SDF4, SEC16A, SEC61A1, SEPTIN9, SERPINF2, SIRPA, SKI, SLC12A4, SLC16A3, SLC38A10, SLC39A14, SLC39A7, SLC4A2, SLCO2B1, SMG5, SNX33, SPTBN1, SQSTM1, STEAP3, SUPT6H,
SURF4, SZRD1, TAOK2, TBC1D2B, TBC1D9B, TFE3, TGOLN2, TIMP2, TLN1, TMBIM1, TMEM127, TMEM259, TMEM63B, TNS3, TPCN1, TPD52L2, TSPAN4, TTYH3, UBR4, UPF1, WDR1, WDR81, ZC3H7B, ZDHHC5, ZSWIM8
